Organism: Homo sapiens
Source: miEAA, KEGG mature (part 1 of 2)

microRNAs (1935):
hsa-let-7a-2-3p, hsa-let-7a-3p, hsa-let-7a-5p, hsa-let-7b-3p, hsa-let-7b-5p, hsa-let-7c-3p, hsa-let-7c-5p, hsa-let-7d-5p, hsa-let-7e-5p, hsa-let-7f-1-3p, hsa-let-7f-2-3p, hsa-let-7f-5p, hsa-let-7g-3p, hsa-let-7g-5p, hsa-let-7i-5p, hsa-miR-1-3p, hsa-miR-1-5p, hsa-miR-100-3p, hsa-miR-100-5p, hsa-miR-101-3p, hsa-miR-101-5p, hsa-miR-103a-3p, hsa-miR-103b, hsa-miR-105-5p, hsa-miR-106a-3p,
hsa-miR-106a-5p, hsa-miR-106b-5p, hsa-miR-107, hsa-miR-10a-3p, hsa-miR-10a-5p, hsa-miR-10b-3p, hsa-miR-10b-5p, hsa-miR-1178-3p, hsa-miR-1178-5p, hsa-miR-1179, hsa-miR-1180-3p, hsa-miR-1180-5p, hsa-miR-1182, hsa-miR-1184, hsa-miR-1185-1-3p, hsa-miR-1185-2-3p, hsa-miR-1185-5p, hsa-miR-1193, hsa-miR-1197, hsa-miR-1199-3p, hsa-miR-1199-5p, hsa-miR-1200, hsa-miR-1205, hsa-miR-1206, hsa-miR-1207-5p,
hsa-miR-122-5p, hsa-miR-1224-3p, hsa-miR-1225-3p, hsa-miR-1225-5p, hsa-miR-1226-3p, hsa-miR-1226-5p, hsa-miR-1227-3p, hsa-miR-1228-3p, hsa-miR-1228-5p, hsa-miR-1229-3p, hsa-miR-1229-5p, hsa-miR-122b-3p, hsa-miR-122b-5p, hsa-miR-1233-3p, hsa-miR-1233-5p, hsa-miR-1234-3p, hsa-miR-1236-3p, hsa-miR-1237-3p, hsa-miR-1237-5p, hsa-miR-1238-5p, hsa-miR-124-3p, hsa-miR-124-5p, hsa-miR-1243, hsa-miR-1245a, hsa-miR-1245b-3p,
hsa-miR-1246, hsa-miR-1247-3p, hsa-miR-1248, hsa-miR-1249-5p, hsa-miR-1250-3p, hsa-miR-1251-5p, hsa-miR-1252-3p, hsa-miR-1252-5p, hsa-miR-1253, hsa-miR-1255a, hsa-miR-1255b-2-3p, hsa-miR-1255b-5p, hsa-miR-1257, hsa-miR-1258, hsa-miR-125a-3p, hsa-miR-125a-5p, hsa-miR-125b-1-3p, hsa-miR-125b-2-3p, hsa-miR-125b-5p, hsa-miR-126-3p, hsa-miR-126-5p, hsa-miR-1260a, hsa-miR-1260b, hsa-miR-1262, hsa-miR-1263,
hsa-miR-1264, hsa-miR-1265, hsa-miR-1266-3p, hsa-miR-1266-5p, hsa-miR-1267, hsa-miR-1268a, hsa-miR-1268b, hsa-miR-127-5p, hsa-miR-1270, hsa-miR-1271-3p, hsa-miR-1271-5p, hsa-miR-1272, hsa-miR-1273h-3p, hsa-miR-1273h-5p, hsa-miR-1275, hsa-miR-1276, hsa-miR-1277-5p, hsa-miR-1278, hsa-miR-1279, hsa-miR-128-1-5p, hsa-miR-128-3p, hsa-miR-1281, hsa-miR-1283, hsa-miR-1284, hsa-miR-1285-3p,
hsa-miR-1285-5p, hsa-miR-1286, hsa-miR-1287-3p, hsa-miR-1288-3p, hsa-miR-1288-5p, hsa-miR-1289, hsa-miR-129-1-3p, hsa-miR-129-2-3p, hsa-miR-129-5p, hsa-miR-1292-3p, hsa-miR-1293, hsa-miR-1294, hsa-miR-1295b-3p, hsa-miR-1295b-5p, hsa-miR-1296-3p, hsa-miR-1296-5p, hsa-miR-1297, hsa-miR-1298-5p, hsa-miR-1299, hsa-miR-1301-3p, hsa-miR-1301-5p, hsa-miR-1303, hsa-miR-1304-3p, hsa-miR-1304-5p, hsa-miR-1305,
hsa-miR-1306-3p, hsa-miR-1306-5p, hsa-miR-1307-3p, hsa-miR-130a-3p, hsa-miR-130a-5p, hsa-miR-130b-3p, hsa-miR-130b-5p, hsa-miR-132-3p, hsa-miR-132-5p, hsa-miR-1321, hsa-miR-1322, hsa-miR-1323, hsa-miR-1324, hsa-miR-133a-3p, hsa-miR-134-3p, hsa-miR-1343-3p, hsa-miR-1343-5p, hsa-miR-135a-5p, hsa-miR-135b-3p, hsa-miR-135b-5p, hsa-miR-136-5p, hsa-miR-137-3p, hsa-miR-138-1-3p, hsa-miR-138-5p, hsa-miR-139-3p,
hsa-miR-140-3p, hsa-miR-140-5p, hsa-miR-141-3p, hsa-miR-142-3p, hsa-miR-142-5p, hsa-miR-143-3p, hsa-miR-143-5p, hsa-miR-144-3p, hsa-miR-144-5p, hsa-miR-145-3p, hsa-miR-145-5p, hsa-miR-1468-3p, hsa-miR-146a-3p, hsa-miR-146a-5p, hsa-miR-146b-5p, hsa-miR-1471, hsa-miR-147a, hsa-miR-147b-3p, hsa-miR-148a-3p, hsa-miR-148a-5p, hsa-miR-148b-3p, hsa-miR-148b-5p, hsa-miR-149-3p, hsa-miR-149-5p, hsa-miR-150-3p,
hsa-miR-150-5p, hsa-miR-151a-3p, hsa-miR-151a-5p, hsa-miR-152-3p, hsa-miR-152-5p, hsa-miR-153-3p, hsa-miR-153-5p, hsa-miR-1537-5p, hsa-miR-154-5p, hsa-miR-155-3p, hsa-miR-155-5p, hsa-miR-1587, hsa-miR-15a-5p, hsa-miR-15b-3p, hsa-miR-15b-5p, hsa-miR-16-1-3p, hsa-miR-16-2-3p, hsa-miR-16-5p, hsa-miR-17-3p, hsa-miR-17-5p, hsa-miR-181a-5p, hsa-miR-181b-3p, hsa-miR-181b-5p, hsa-miR-181c-5p, hsa-miR-181d-5p,
hsa-miR-182-3p, hsa-miR-182-5p, hsa-miR-1825, hsa-miR-1827, hsa-miR-183-3p, hsa-miR-183-5p, hsa-miR-184, hsa-miR-185-3p, hsa-miR-185-5p, hsa-miR-186-3p, hsa-miR-186-5p, hsa-miR-187-3p, hsa-miR-187-5p, hsa-miR-188-3p, hsa-miR-188-5p, hsa-miR-18a-3p, hsa-miR-18a-5p, hsa-miR-18b-5p, hsa-miR-1908-5p, hsa-miR-1909-3p, hsa-miR-1909-5p, hsa-miR-190a-3p, hsa-miR-190a-5p, hsa-miR-191-5p, hsa-miR-1910-3p,
hsa-miR-1910-5p, hsa-miR-1911-3p, hsa-miR-1911-5p, hsa-miR-1912-3p, hsa-miR-1914-3p, hsa-miR-1914-5p, hsa-miR-1915-5p, hsa-miR-192-3p, hsa-miR-192-5p, hsa-miR-193a-3p, hsa-miR-193a-5p, hsa-miR-193b-3p, hsa-miR-194-3p, hsa-miR-194-5p, hsa-miR-195-3p, hsa-miR-195-5p, hsa-miR-196a-3p, hsa-miR-196a-5p, hsa-miR-196b-5p, hsa-miR-197-3p, hsa-miR-1972, hsa-miR-1976, hsa-miR-198, hsa-miR-199a-3p, hsa-miR-199a-5p,
hsa-miR-199b-3p, hsa-miR-199b-5p, hsa-miR-19a-3p, hsa-miR-19b-1-5p, hsa-miR-19b-2-5p, hsa-miR-19b-3p, hsa-miR-200a-3p, hsa-miR-200b-3p, hsa-miR-200c-3p, hsa-miR-200c-5p, hsa-miR-202-3p, hsa-miR-202-5p, hsa-miR-203a-3p, hsa-miR-203a-5p, hsa-miR-203b-3p, hsa-miR-204-3p, hsa-miR-204-5p, hsa-miR-205-3p, hsa-miR-205-5p, hsa-miR-2052, hsa-miR-2053, hsa-miR-2054, hsa-miR-206, hsa-miR-208a-3p, hsa-miR-208a-5p,
hsa-miR-208b-3p, hsa-miR-208b-5p, hsa-miR-20a-3p, hsa-miR-20a-5p, hsa-miR-20b-3p, hsa-miR-20b-5p, hsa-miR-21-3p, hsa-miR-21-5p, hsa-miR-210-3p, hsa-miR-211-3p, hsa-miR-211-5p, hsa-miR-2110, hsa-miR-2113, hsa-miR-2114-3p, hsa-miR-2115-3p, hsa-miR-2115-5p, hsa-miR-2116-3p, hsa-miR-212-3p, hsa-miR-212-5p, hsa-miR-214-3p, hsa-miR-214-5p, hsa-miR-215-3p, hsa-miR-215-5p, hsa-miR-216a-3p, hsa-miR-216a-5p,
hsa-miR-216b-3p, hsa-miR-216b-5p, hsa-miR-217-5p, hsa-miR-218-2-3p, hsa-miR-218-5p, hsa-miR-219a-1-3p, hsa-miR-219a-2-3p, hsa-miR-219b-3p, hsa-miR-219b-5p, hsa-miR-22-3p, hsa-miR-22-5p, hsa-miR-221-3p, hsa-miR-221-5p, hsa-miR-222-3p, hsa-miR-222-5p, hsa-miR-223-3p, hsa-miR-223-5p, hsa-miR-224-3p, hsa-miR-224-5p, hsa-miR-2276-3p, hsa-miR-2276-5p, hsa-miR-2277-3p, hsa-miR-2355-5p, hsa-miR-2392, hsa-miR-23a-3p,
hsa-miR-23a-5p, hsa-miR-23b-3p, hsa-miR-23b-5p, hsa-miR-23c, hsa-miR-24-3p, hsa-miR-2467-3p, hsa-miR-2467-5p, hsa-miR-25-3p, hsa-miR-25-5p, hsa-miR-2681-3p, hsa-miR-2681-5p, hsa-miR-2682-3p, hsa-miR-2682-5p, hsa-miR-26a-1-3p, hsa-miR-26a-5p, hsa-miR-26b-3p, hsa-miR-26b-5p, hsa-miR-27a-3p, hsa-miR-27b-3p, hsa-miR-27b-5p, hsa-miR-28-3p, hsa-miR-28-5p, hsa-miR-2861, hsa-miR-2909, hsa-miR-296-3p,
hsa-miR-296-5p, hsa-miR-298, hsa-miR-299-5p, hsa-miR-29a-3p, hsa-miR-29a-5p, hsa-miR-29b-1-5p, hsa-miR-29b-2-5p, hsa-miR-29b-3p, hsa-miR-29c-3p, hsa-miR-29c-5p, hsa-miR-300, hsa-miR-301a-3p, hsa-miR-301a-5p, hsa-miR-301b-3p, hsa-miR-301b-5p, hsa-miR-302a-3p, hsa-miR-302a-5p, hsa-miR-302b-3p, hsa-miR-302b-5p, hsa-miR-302c-3p, hsa-miR-302c-5p, hsa-miR-302d-3p, hsa-miR-302d-5p, hsa-miR-302e, hsa-miR-302f,
hsa-miR-3064-3p, hsa-miR-3065-3p, hsa-miR-3065-5p, hsa-miR-3074-5p, hsa-miR-30a-3p, hsa-miR-30a-5p, hsa-miR-30b-3p, hsa-miR-30b-5p, hsa-miR-30c-1-3p, hsa-miR-30c-2-3p, hsa-miR-30c-5p, hsa-miR-30d-3p, hsa-miR-30d-5p, hsa-miR-30e-3p, hsa-miR-30e-5p, hsa-miR-31-3p, hsa-miR-31-5p, hsa-miR-3116, hsa-miR-3117-5p, hsa-miR-3120-3p, hsa-miR-3120-5p, hsa-miR-3121-3p, hsa-miR-3121-5p, hsa-miR-3122, hsa-miR-3123,
hsa-miR-3124-3p, hsa-miR-3125, hsa-miR-3126-3p, hsa-miR-3126-5p, hsa-miR-3127-3p, hsa-miR-3127-5p, hsa-miR-3128, hsa-miR-3129-3p, hsa-miR-3129-5p, hsa-miR-3130-5p, hsa-miR-3133, hsa-miR-3134, hsa-miR-3135a, hsa-miR-3135b, hsa-miR-3136-3p, hsa-miR-3136-5p, hsa-miR-3137, hsa-miR-3138, hsa-miR-3139, hsa-miR-3140-3p, hsa-miR-3140-5p, hsa-miR-3141, hsa-miR-3143, hsa-miR-3144-3p, hsa-miR-3145-5p,
hsa-miR-3147, hsa-miR-3148, hsa-miR-3149, hsa-miR-3150a-3p, hsa-miR-3150b-3p, hsa-miR-3152-3p, hsa-miR-3153, hsa-miR-3155a, hsa-miR-3155b, hsa-miR-3156-3p, hsa-miR-3156-5p, hsa-miR-3157-5p, hsa-miR-3158-3p, hsa-miR-3158-5p, hsa-miR-3159, hsa-miR-3160-3p, hsa-miR-3161, hsa-miR-3162-5p, hsa-miR-3163, hsa-miR-3165, hsa-miR-3166, hsa-miR-3168, hsa-miR-3169, hsa-miR-3170, hsa-miR-3171,
hsa-miR-3173-3p, hsa-miR-3175, hsa-miR-3176, hsa-miR-3177-5p, hsa-miR-3179, hsa-miR-3180, hsa-miR-3180-3p, hsa-miR-3180-5p, hsa-miR-3183, hsa-miR-3184-5p, hsa-miR-3185, hsa-miR-3187-3p, hsa-miR-3188, hsa-miR-3189-3p, hsa-miR-3189-5p, hsa-miR-3190-3p, hsa-miR-3190-5p, hsa-miR-3191-5p, hsa-miR-3192-5p, hsa-miR-3194-3p, hsa-miR-3196, hsa-miR-3199, hsa-miR-32-3p, hsa-miR-32-5p, hsa-miR-3200-5p,
hsa-miR-3201, hsa-miR-3202, hsa-miR-320a-3p, hsa-miR-320b, hsa-miR-320e, hsa-miR-323a-3p, hsa-miR-323a-5p, hsa-miR-323b-3p, hsa-miR-324-3p, hsa-miR-324-5p, hsa-miR-325, hsa-miR-326, hsa-miR-328-3p, hsa-miR-328-5p, hsa-miR-329-3p, hsa-miR-329-5p, hsa-miR-330-3p, hsa-miR-330-5p, hsa-miR-331-3p, hsa-miR-331-5p, hsa-miR-335-3p, hsa-miR-335-5p, hsa-miR-338-3p, hsa-miR-338-5p, hsa-miR-339-5p,
hsa-miR-33a-3p, hsa-miR-33a-5p, hsa-miR-33b-3p, hsa-miR-33b-5p, hsa-miR-340-3p, hsa-miR-340-5p, hsa-miR-342-3p, hsa-miR-342-5p, hsa-miR-345-3p, hsa-miR-345-5p, hsa-miR-346, hsa-miR-34a-3p, hsa-miR-34a-5p, hsa-miR-34b-3p, hsa-miR-34b-5p, hsa-miR-34c-5p, hsa-miR-3529-3p, hsa-miR-3605-5p, hsa-miR-3606-3p, hsa-miR-3606-5p, hsa-miR-3609, hsa-miR-361-3p, hsa-miR-361-5p, hsa-miR-3611, hsa-miR-3612,
hsa-miR-3613-3p, hsa-miR-3613-5p, hsa-miR-3614-5p, hsa-miR-3616-3p, hsa-miR-3616-5p, hsa-miR-3617-5p, hsa-miR-3619-5p, hsa-miR-362-3p, hsa-miR-362-5p, hsa-miR-3620-3p, hsa-miR-3620-5p, hsa-miR-3621, hsa-miR-3622a-3p, hsa-miR-3622b-3p, hsa-miR-3622b-5p, hsa-miR-363-3p, hsa-miR-363-5p, hsa-miR-3646, hsa-miR-3648, hsa-miR-3650, hsa-miR-3651, hsa-miR-3652, hsa-miR-3655, hsa-miR-3657, hsa-miR-3658,
hsa-miR-3659, hsa-miR-365a-3p, hsa-miR-365b-3p, hsa-miR-3661, hsa-miR-3662, hsa-miR-3663-3p, hsa-miR-3663-5p, hsa-miR-3664-3p, hsa-miR-3664-5p, hsa-miR-3665, hsa-miR-3666, hsa-miR-3667-5p, hsa-miR-3668, hsa-miR-367-3p, hsa-miR-367-5p, hsa-miR-3670, hsa-miR-3671, hsa-miR-3672, hsa-miR-3674, hsa-miR-3675-3p, hsa-miR-3675-5p, hsa-miR-3678-3p, hsa-miR-3679-3p, hsa-miR-3679-5p, hsa-miR-3680-3p,
hsa-miR-3680-5p, hsa-miR-3681-3p, hsa-miR-3685, hsa-miR-3686, hsa-miR-3688-3p, hsa-miR-3688-5p, hsa-miR-3689a-3p, hsa-miR-3689b-3p, hsa-miR-3689c, hsa-miR-3689d, hsa-miR-369-3p, hsa-miR-3690, hsa-miR-3691-3p, hsa-miR-3692-3p, hsa-miR-3692-5p, hsa-miR-370-3p, hsa-miR-3714, hsa-miR-371a-3p, hsa-miR-371a-5p, hsa-miR-371b-3p, hsa-miR-371b-5p, hsa-miR-372-3p, hsa-miR-372-5p, hsa-miR-373-3p, hsa-miR-373-5p,
hsa-miR-374a-3p, hsa-miR-374a-5p, hsa-miR-374b-3p, hsa-miR-374b-5p, hsa-miR-374c-3p, hsa-miR-374c-5p, hsa-miR-375-3p, hsa-miR-376a-3p, hsa-miR-376a-5p, hsa-miR-376b-3p, hsa-miR-376c-3p, hsa-miR-377-3p, hsa-miR-377-5p, hsa-miR-378a-3p, hsa-miR-378a-5p, hsa-miR-378b, hsa-miR-378c, hsa-miR-378d, hsa-miR-378e, hsa-miR-378f, hsa-miR-378h, hsa-miR-378i, hsa-miR-379-3p, hsa-miR-380-3p, hsa-miR-380-5p,
hsa-miR-381-3p, hsa-miR-381-5p, hsa-miR-382-5p, hsa-miR-383-3p, hsa-miR-383-5p, hsa-miR-384, hsa-miR-3907, hsa-miR-3909, hsa-miR-3910, hsa-miR-3911, hsa-miR-3912-5p, hsa-miR-3913-5p, hsa-miR-3915, hsa-miR-3916, hsa-miR-3917, hsa-miR-3919, hsa-miR-3922-3p, hsa-miR-3922-5p, hsa-miR-3925-3p, hsa-miR-3925-5p, hsa-miR-3926, hsa-miR-3927-3p, hsa-miR-3928-3p, hsa-miR-3929, hsa-miR-3934-3p,
hsa-miR-3934-5p, hsa-miR-3936, hsa-miR-3937, hsa-miR-3938, hsa-miR-3940-5p, hsa-miR-3941, hsa-miR-3942-3p, hsa-miR-3943, hsa-miR-3944-5p, hsa-miR-3973, hsa-miR-3975, hsa-miR-3976, hsa-miR-3977, hsa-miR-3978, hsa-miR-409-3p, hsa-miR-409-5p, hsa-miR-410-3p, hsa-miR-411-3p, hsa-miR-411-5p, hsa-miR-421, hsa-miR-422a, hsa-miR-423-3p, hsa-miR-423-5p, hsa-miR-424-5p, hsa-miR-425-5p,
hsa-miR-4252, hsa-miR-4254, hsa-miR-4255, hsa-miR-4256, hsa-miR-4257, hsa-miR-4259, hsa-miR-4260, hsa-miR-4261, hsa-miR-4262, hsa-miR-4263, hsa-miR-4264, hsa-miR-4265, hsa-miR-4266, hsa-miR-4267, hsa-miR-4268, hsa-miR-4269, hsa-miR-4270, hsa-miR-4271, hsa-miR-4272, hsa-miR-4275, hsa-miR-4276, hsa-miR-4277, hsa-miR-4278, hsa-miR-4279, hsa-miR-4280,
hsa-miR-4281, hsa-miR-4282, hsa-miR-4283, hsa-miR-4284, hsa-miR-4286, hsa-miR-4287, hsa-miR-4288, hsa-miR-4289, hsa-miR-429, hsa-miR-4290, hsa-miR-4291, hsa-miR-4293, hsa-miR-4294, hsa-miR-4295, hsa-miR-4296, hsa-miR-4299, hsa-miR-4300, hsa-miR-4302, hsa-miR-4303, hsa-miR-4305, hsa-miR-4306, hsa-miR-4307, hsa-miR-431-5p, hsa-miR-4310, hsa-miR-4311,
hsa-miR-4314, hsa-miR-4315, hsa-miR-4316, hsa-miR-4318, hsa-miR-4319, hsa-miR-432-3p, hsa-miR-432-5p, hsa-miR-4322, hsa-miR-4323, hsa-miR-4324, hsa-miR-4325, hsa-miR-4326, hsa-miR-4327, hsa-miR-4328, hsa-miR-4329, hsa-miR-4418, hsa-miR-4421, hsa-miR-4422, hsa-miR-4423-3p, hsa-miR-4423-5p, hsa-miR-4425, hsa-miR-4426, hsa-miR-4427, hsa-miR-4428, hsa-miR-4430,
hsa-miR-4432, hsa-miR-4433a-3p, hsa-miR-4433b-3p, hsa-miR-4434, hsa-miR-4435, hsa-miR-4436a, hsa-miR-4436b-3p, hsa-miR-4437, hsa-miR-4438, hsa-miR-4439, hsa-miR-4441, hsa-miR-4443, hsa-miR-4445-5p, hsa-miR-4446-3p, hsa-miR-4446-5p, hsa-miR-4447, hsa-miR-4452, hsa-miR-4453, hsa-miR-4454, hsa-miR-4455, hsa-miR-4457, hsa-miR-4458, hsa-miR-4463, hsa-miR-4464, hsa-miR-4465,
hsa-miR-4466, hsa-miR-4468, hsa-miR-4469, hsa-miR-4470, hsa-miR-4472, hsa-miR-4476, hsa-miR-4477a, hsa-miR-4477b, hsa-miR-4478, hsa-miR-448, hsa-miR-4480, hsa-miR-4481, hsa-miR-4482-5p, hsa-miR-4483, hsa-miR-4485-5p, hsa-miR-4486, hsa-miR-4487, hsa-miR-4488, hsa-miR-4489, hsa-miR-4491, hsa-miR-4492, hsa-miR-4493, hsa-miR-4495, hsa-miR-4496, hsa-miR-4498,
hsa-miR-449a, hsa-miR-449b-3p, hsa-miR-449b-5p, hsa-miR-449c-5p, hsa-miR-4500, hsa-miR-4502, hsa-miR-4503, hsa-miR-4504, hsa-miR-4505, hsa-miR-4506, hsa-miR-4508, hsa-miR-450a-1-3p, hsa-miR-450a-2-3p, hsa-miR-450b-3p, hsa-miR-450b-5p, hsa-miR-4510, hsa-miR-4511, hsa-miR-4513, hsa-miR-4514, hsa-miR-4515, hsa-miR-4516, hsa-miR-4517, hsa-miR-4518, hsa-miR-451a, hsa-miR-451b,
hsa-miR-452-3p, hsa-miR-452-5p, hsa-miR-4520-3p, hsa-miR-4521, hsa-miR-4524a-3p, hsa-miR-4524a-5p, hsa-miR-4524b-3p, hsa-miR-4524b-5p, hsa-miR-4525, hsa-miR-4527, hsa-miR-4528, hsa-miR-4529-5p, hsa-miR-4530, hsa-miR-4531, hsa-miR-4533, hsa-miR-4534, hsa-miR-4535, hsa-miR-4536-5p, hsa-miR-4537, hsa-miR-4538, hsa-miR-4539, hsa-miR-454-3p, hsa-miR-454-5p, hsa-miR-4540, hsa-miR-455-3p,
hsa-miR-455-5p, hsa-miR-4632-5p, hsa-miR-4633-3p, hsa-miR-4634, hsa-miR-4635, hsa-miR-4638-3p, hsa-miR-4638-5p, hsa-miR-4639-3p, hsa-miR-4639-5p, hsa-miR-4640-5p, hsa-miR-4641, hsa-miR-4642, hsa-miR-4643, hsa-miR-4644, hsa-miR-4645-3p, hsa-miR-4645-5p, hsa-miR-4646-5p, hsa-miR-4647, hsa-miR-4648, hsa-miR-4649-3p, hsa-miR-4649-5p, hsa-miR-4650-3p, hsa-miR-4650-5p, hsa-miR-4651, hsa-miR-4652-3p,
hsa-miR-4652-5p, hsa-miR-4654, hsa-miR-4656, hsa-miR-4657, hsa-miR-4658, hsa-miR-4659a-3p, hsa-miR-4659b-3p, hsa-miR-466, hsa-miR-4660, hsa-miR-4661-3p, hsa-miR-4662a-3p, hsa-miR-4662a-5p, hsa-miR-4662b, hsa-miR-4664-5p, hsa-miR-4665-5p, hsa-miR-4666a-3p, hsa-miR-4666a-5p, hsa-miR-4666b, hsa-miR-4667-5p, hsa-miR-4668-3p, hsa-miR-4668-5p, hsa-miR-4669, hsa-miR-4670-3p, hsa-miR-4672, hsa-miR-4673,
hsa-miR-4675, hsa-miR-4676-3p, hsa-miR-4676-5p, hsa-miR-4677-3p, hsa-miR-4678, hsa-miR-4680-3p, hsa-miR-4680-5p, hsa-miR-4681, hsa-miR-4682, hsa-miR-4683, hsa-miR-4684-5p, hsa-miR-4685-3p, hsa-miR-4685-5p, hsa-miR-4687-5p, hsa-miR-4688, hsa-miR-4689, hsa-miR-4690-3p, hsa-miR-4691-3p, hsa-miR-4691-5p, hsa-miR-4692, hsa-miR-4693-3p, hsa-miR-4693-5p, hsa-miR-4694-3p, hsa-miR-4695-3p, hsa-miR-4695-5p,
hsa-miR-4696, hsa-miR-4697-3p, hsa-miR-4697-5p, hsa-miR-4698, hsa-miR-4699-3p, hsa-miR-4700-3p, hsa-miR-4700-5p, hsa-miR-4701-3p, hsa-miR-4705, hsa-miR-4707-3p, hsa-miR-4708-3p, hsa-miR-4708-5p, hsa-miR-4709-3p, hsa-miR-4709-5p, hsa-miR-4710, hsa-miR-4711-3p, hsa-miR-4711-5p, hsa-miR-4712-3p, hsa-miR-4712-5p, hsa-miR-4713-3p, hsa-miR-4713-5p, hsa-miR-4714-3p, hsa-miR-4714-5p, hsa-miR-4715-3p, hsa-miR-4715-5p,
hsa-miR-4716-3p, hsa-miR-4717-3p, hsa-miR-4717-5p, hsa-miR-4718, hsa-miR-4719, hsa-miR-4720-3p, hsa-miR-4720-5p, hsa-miR-4721, hsa-miR-4722-3p, hsa-miR-4722-5p, hsa-miR-4723-3p, hsa-miR-4723-5p, hsa-miR-4724-5p, hsa-miR-4725-3p, hsa-miR-4725-5p, hsa-miR-4726-5p, hsa-miR-4728-3p, hsa-miR-4728-5p, hsa-miR-4729, hsa-miR-4731-3p, hsa-miR-4731-5p, hsa-miR-4732-3p, hsa-miR-4732-5p, hsa-miR-4733-3p, hsa-miR-4733-5p

microRNA set: Cell cycle
